Organism: Macaca mulatta
Source: Gene Ontology annotations
Aspect: biological process
Evidence codes: IBA biological aspect of ancestor; IEA electronic annotation

Genes annotated directly (4):
- FIGN: involved in, IBA
- SPAST (spastin): involved in, IEA; IBA
- KATNB1 (katanin regulatory subunit B1): involved in, IEA
- LZTS2 (leucine zipper tumor suppressor 2): involved in, IEA

Genes annotated directly: involved in, IBA; IEA (4):
FIGNL1, KATNA1, KATNAL1, KATNAL2

GO term: microtubule severing
The process in which a microtubule is broken down into smaller segments. Severing enzymes remove dimers from the middle of the filament to create new ends, unlike depolymerizing kinesins that use ATP to uncap microtubules at their ends.
Identifier: GO:0051013
Parent terms: is a microtubule cytoskeleton organization
